Organism: Homo sapiens
Source: Alliance of Genome Resources disease annotations
Evidence codes: IAGP association of genotype and phenotype

Associated genes (1):
- GRIK2 (glutamate ionotropic receptor kainate type subunit 2): implicated, IAGP

Disease: autosomal recessive intellectual developmental disorder 6
An autosomal recessive intellectual developmental disorder that has material basis in homozygous mutation in the ionotropic glutamate receptor-6 gene (GRIK2) on chromosome 6q16.
Identifier: DOID:0081182
Synonyms: INTELLECTUAL DISABILITY, AUTOSOMAL RECESSIVE 6; Mental Retardation, Autosomal Recessive 6; MRT6
Parent terms: is a autosomal recessive intellectual developmental disorder
